Organism: Homo sapiens
Source: Rat Genome Database disease ontology annotations
Evidence codes: EXP inferred from experiment; IAGP association of genotype and phenotype

Genes annotated directly (1):
- TUFM (Tu translation elongation factor, mitochondrial): EXP from CTD; IAGP from ClinVar; IAGP from OMIM; 3 more

Disease: combined oxidative phosphorylation deficiency 4
A combined oxidative phosphorylation deficiency that has material basis in homozygous or compound heterozygous mutation in the TUFM gene on chromosome 16p11.2.
Identifier: DOID:0111494
Synonyms: COMBINED OXIDATIVE PHOSPHORYLATION DEFECT TYPE 4; COXPD4; TUFM-RELATED CONDITION
Parent terms: is a autosomal recessive disease; is a combined oxidative phosphorylation deficiency
